# pulmonary valve development

Organism: Homo sapiens
Source: Harmonizome dataset GO Biological Process Annotations 2023
Set type: biological process
Association: gene-biological process associations from curated gene annotations
Measurement: association by literature curation

Genes (21):
ADAMTS5, BMP4, BMPR2, HEY1, HEY2, HEYL, JAG1, NFATC1, NOS3, NOTCH1, NOTCH2, RBPJ, ROBO1, ROBO2, SLIT2, SMAD2, SMAD6, STRA6, TGFB2, TNFRSF1A, TNFRSF1B

Link: http://amigo.geneontology.org/amigo/term/GO_0003177
